Organism: Homo sapiens
Source: DisGeNET, all sources
Class: Disease or Syndrome

Score 0.3 or more (7):
CDH1, CDKN1B, IFNGR1, PRKAA1, PTPRZ1, TFRC, PSCA

Score 0.1 to 0.3 (1):
- SOCS3 (suppressor of cytokine signaling 3)

Score below 0.1, mostly text-mined (10):
- CCR6 (C-C motif chemokine receptor 6)
- CTNNB1 (catenin beta 1)
- IL1B (interleukin 1 beta)
- MUC1 (mucin 1, cell surface associated)
- MYD88 (MYD88 innate immune signal transduction adaptor)
- CCL20 (C-C motif chemokine ligand 20)
- TFF1 (trefoil factor 1)
- TIMP1 (TIMP metallopeptidase inhibitor 1)
- WNT1 (Wnt family member 1)
- ISX (intestine specific homeobox)

Disease: Helicobacter Infections
UMLS: C0079487
